# Atrial Septal Defect MP:0010403

Organism: Mus musculus
Source: Enrichr library MGI Mammalian Phenotype Level 4 2024
Set type: genes associated with a phenotype
Resource: http://www.informatics.jax.org/

Genes (54):
Cfc1, Pitx2, Sirt1, Fgf15, Kat6a, Lefty1, Nsd2, Gata4, Fbln1, Atp2a2, Pds5a, Hey2, Crebbp, Zic2, Dand5, Ift88, Plagl1, Nipbl, Pcsk5, Srsf10, Baz1b, Zfpm2, Acvr2b, Pcnt, Adam19,
Setd5, Jag1, Pkd1, Ptpn11, Ep300, Prickle1, Ate1, Klf3, Frem2, Cited2, Sh3pxd2a, Nkx2-5, Zic3, Ccdc39, Nodal, Tbx5, Rpgrip1l, Sema3d, Plxnd1, Gdf1, Ackr3, Dhrs3, Mgrn1, Drc1, Flna,
Megf8, Pkd2, Cybb, Cntrl
